Organism: Homo sapiens
Source: miEAA, miRPathDB Reactome mature

microRNAs (17):
- hsa-miR-7109-3p
- hsa-miR-155-5p
- hsa-miR-4804-3p
- hsa-miR-466
- hsa-miR-203a-3p
- hsa-miR-223-3p
- hsa-miR-4643
- hsa-miR-8080
- hsa-miR-140-5p
- hsa-miR-503-5p
- hsa-miR-21-5p
- hsa-miR-548b-3p
- hsa-miR-3935
- hsa-miR-4789-3p
- hsa-miR-433-3p
- hsa-miR-653-5p
- hsa-miR-424-5p

microRNA set: FGFR1 mutant receptor activation
